Compounds and their targets, DGIdb
Organism: Homo sapiens
Each line gives the genes, then the name.

SCN3A (TTD); SCN9A (TTD) -> Pyrrolo-pyridinone derivative 6
SCN3A (TTD); SCN9A (TTD) -> Pyrrolo-pyridinone derivative 5
SCN3A (inhibitor; GuideToPharmacology); SCN9A (inhibitor; GuideToPharmacology) -> PF‐06526290
SCN4A (TTD) -> LANPERISONE
SCN4A (blocker; ChEMBL) -> LEVOBUPIVACAINE HYDROCHLORIDE
SCN4A (blocker; ChEMBL) -> BUPIVACAINE HYDROCHLORIDE
SCN4A (blocker; GuideToPharmacology) -> μ-CONOTOXIN GIIIA
SCN5A (PharmGKB) -> non-selective monoamine reuptake inhibitors
SCN5A (TEND, TTD, TdgClinicalTrial) -> BENZONATATE
SCN5A (TEND, TTD, TdgClinicalTrial) -> INDECAINIDE
SCN5A (TEND, TTD, TdgClinicalTrial); SCN10A (TEND, TdgClinicalTrial) -> HEXYLCAINE
SCN5A (TEND, TdgClinicalTrial) -> ENCAINIDE
SCN5A (TEND, TdgClinicalTrial); COP1 (TTD) -> TOCAINIDE
SCN5A (TTD) -> Aryl carboxamide derivative 3
SCN5A (TTD) -> F-15845
SCN5A (TTD); SCN9A (TTD) -> Dihydrobenzoxazine and tetrahydroquinoxaline sulfonamide derivative 1
SCN5A (TdgClinicalTrial) -> LICARBAZEPINE
SCN5A (activator; GuideToPharmacology) -> ACONITINE
SCN5A (blocker; ChEMBL); KCNH2 (blocker; ChEMBL) -> AZD7009
SCN5A (inhibitor; GuideToPharmacology) -> JINGZHAOTOXIN-III
SCN5A (inhibitor; GuideToPharmacology) -> ELECLAZINE
SCN5A (inhibitor; GuideToPharmacology) -> GS-458967
SCN8A (TTD) -> PRAX-330
SCN8A (activator; GuideToPharmacology) -> β-SCORPION TOXIN CN2
SCN8A (inhibitor; ChEMBL, GuideToPharmacology, TTD) -> ZANDATRIGINE
SCN9A (TTD) -> BIIB095
SCN9A (TTD) -> Cyclopropyl-spiro piperidine derivative 3
SCN9A (TTD) -> CC8464
SCN9A (TTD) -> Aryl carboxamide derivative 4
SCN9A (TTD) -> Benzene sulfonamide derivative 15
SCN9A (TTD) -> Benzene sulfonamide derivative 9
SCN9A (TTD) -> Cyclopropyl-spiro piperidine derivative 4
SCN9A (TTD) -> Enzoxazolinone sulfonamide derivative 1
SCN9A (TTD) -> PF-05186462
SCN9A (TTD) -> DWJ-208
SCN9A (TTD) -> PF-05241328
SCN9A (TTD) -> Cyclopropyl-spiro piperidine derivative 1
SCN9A (TTD) -> Methylsulfonylbenzamide derivative 2
SCN9A (TTD) -> Pyrrolo-benzo-diazine derivative 1
SCN9A (TTD) -> DSP-3905
